Organism: Saccharomyces cerevisiae S288C
Source: Gene Ontology annotations
Aspect: biological process
Evidence codes: IDA direct assay; IEA electronic annotation; IGI genetic interaction; IMP mutant phenotype; IPI physical interaction; TAS traceable author statement

Genes annotated directly (15):
- RPN11 (proteasome regulatory particle lid subunit RPN11): involved in, IMP PMID:12183636; IGI with UBP6 PMID:14581483; IDA PMID:25389291
- UBP1 (ubiquitin-specific protease UBP1): involved in, IDA PMID:1429680; IDA PMID:2050695; IEA
- UBP6 (ubiquitin-specific protease UBP6): involved in, IMP PMID:12408819; IGI with RPN11 PMID:14581483; IEA
- UBP16 (putative ubiquitin-specific protease UBP16): involved in, TAS PMID:8982460; IEA
- UBP9 (putative ubiquitin-specific protease UBP9): involved in, TAS PMID:8982460; IEA
- UBP2 (ubiquitin-specific protease UBP2): involved in, IDA PMID:15933713; IMP (has input FZO1) PMID:23317502; IDA (has input RSP5) PMID:24069405; IMP (has input RSP5) PMID:24069405; 1 more
- BRE5 (Bre5p): involved in, IMP PMID:12778054
- RUP1 (Rup1p): involved in, IMP PMID:15933713
- BRO1 (Bro1p): involved in, IGI with DOA4 PMID:15326198; IPI with DOA4 PMID:15326198
- UBP15 (ubiquitin-specific protease UBP15): involved in, IDA (has input PEX5) PMID:21665945; IDA (has input CLB5) PMID:25877870; IEA
- UBP7 (ubiquitin-specific protease UBP7): involved in, IDA PMID:24746795; IEA
- UBP3 (mRNA-binding ubiquitin-specific protease UBP3): involved in, IDA PMID:18498751; IMP PMID:18498751; IMP (has input IRA2) PMID:23476013; IMP (has input STE7) PMID:23645675; 1 more
- UBP5 (putative ubiquitin-specific protease UBP5): involved in, TAS PMID:8982460; IEA
- UBP12 (putative ubiquitin-specific protease UBP12): involved in, IMP (has input FZO1) PMID:23317502; IMP (has input UBP2) PMID:29309037; IGI with UBP10 (has input POL30) PMID:31665643; IEA
- OTU1 (ubiquitin-specific protease OTU1): involved in, IDA PMID:16427015

Genes annotated directly: involved in, IEA (7):
- SAD1 (mRNA splicing protein SAD1)
- UBP10 (ubiquitin-specific protease UBP10)
- UBP14 (ubiquitin-specific protease UBP14)
- UBP8 (ubiquitin-specific protease UBP8)
- UBP13 (ubiquitin-specific protease UBP13)
- UBP11 (ubiquitin-specific protease UBP11)
- DOA4 (ubiquitin-specific protease DOA4)

Further genes annotated to more specific terms (1):
MIY2

GO term: protein deubiquitination
The removal of one or more ubiquitin groups from a protein.
Identifier: GO:0016579
Synonyms: deubiquitination; protein deubiquitinylation; protein deubiquitylation
Parent terms: is a protein modification by small protein removal
Child terms with annotated genes: protein K48-linked deubiquitination (1)
